nuclear pore organization
Mus musculus, Gene Ontology annotations

A process that is carried out at the cellular level which results in the assembly, arrangement of constituent parts, or disassembly of the nuclear pore.

Identifier: GO:0006999
Synonyms: nuclear pore organisation
Parent terms: is a nucleus organization; is a protein-containing complex organization
Child terms with annotated genes: nuclear pore complex assembly (10)
Aspect: biological process
Evidence codes: IBA biological aspect of ancestor; IEA electronic annotation; ISO sequence orthology; ISS sequence or structural similarity

Genes annotated directly (7):
- Tpr (translocated promoter region, nuclear basket protein): involved in, ISO
- Nup35 (nucleoporin 35): involved in, IBA
- Nup54 (nucleoporin 54): involved in, IBA
- Nup133 (nucleoporin 133): involved in, IEA; ISO
- Pom121 (nuclear pore membrane protein 121): involved in, ISO
- Ndc1 (NDC1 transmembrane nucleoporin): involved in, IBA
- Seh1l (SEH1-like (S. cerevisiae): involved in, ISS; IEA; ISO

Shown not to apply (1):
- Tpr : involved in, ISS

Further genes annotated to more specific terms (9):
- Rtn4 (reticulon 4)
- Nup153 (nucleoporin 153)
- Nup93 (nucleoporin 93)
- Tmem170 (transmembrane protein 170)
- Ahctf1 (AT hook containing transcription factor 1)
- Nup205 (nucleoporin 205)
- Nup107 (nucleoporin 107)
- Nup98 (nucleoporin 98)
- Fxr1 (FMR1 autosomal homolog 1)
